microRNA set: CCGGCCU
Species: Gallus gallus
Database: miEAA, miRBase Seed family mature

microRNAs (1):
gga-miR-12285-3p
